Relations of Homo sapiens IRF2BP1 in MSigDB transcription factor motif sets, through Pathway Commons

IRF2BP1 has its expression controlled by ATF2; E2F1; ELK1; GFI1; HIF1A; HLF; NFIL3; OR5I1; SP1; STAT5A; STAT5B.